N2-acetyl-L-ornithine:2-oxoglutarate 5-transaminase activity
Escherichia coli K-12, Gene Ontology annotations

Catalysis of the reaction: N(2)-acetyl-L-ornithine + 2-oxoglutarate = N-acetyl-L-glutamate 5-semialdehyde + L-glutamate.

Identifier: GO:0003992
Synonyms: N2-acetyl-L-ornithine:2-oxoglutarate 5-aminotransferase activity; N2-acetylornithine 5-aminotransferase activity
Parent terms: is a transaminase activity
Aspect: molecular function
Evidence codes: IBA biological aspect of ancestor; IDA direct assay; IEA electronic annotation

Genes annotated directly (3):
- argD (N-acetylornithine aminotransferase/N-succinyldiaminopimelate aminotransferase): enables, IDA PMID:10074354; IDA PMID:25243376; IEA; IBA
- astC (succinylornithine transaminase): enables, IDA PMID:25243376; IBA; IEA
- gabT (4-aminobutyrate aminotransferase GabT): enables, IDA PMID:25243376
